Feline leukemia virus: curated Gene Ontology annotations
Source: UniProt-GOA
Evidence codes: ISS sequence or structural similarity

DNA-binding transcription factor activity, RNA polymerase II-specific (molecular function, GO:0000981)
- Q85523 (Viral myc transforming protein): enables, ISS

host cell cytoplasm (cellular component, GO:0030430)
- pol (Gag-Pol polyprotein): located in, ISS
- gag (Gag polyprotein): located in, ISS

host cell late endosome membrane (cellular component, GO:0044185)
- pol: located in, ISS
- gag: located in, ISS

host cell plasma membrane (cellular component, GO:0020002)
- pol: located in, ISS
- P0DOH3 (Glyco-Gag protein): located in, ISS
- gag: located in, ISS

positive regulation of transcription by RNA polymerase II (biological process, GO:0045944)
- Q85523: involved in, ISS
